Organism: Homo sapiens
Source: MSigDB 2026.2.Hs, GO biological process

Members (21):
- ACMSD (aminocarboxymuconate semialdehyde decarboxylase)
- AFMID (arylformamidase)
- ASPDH (aspartate dehydrogenase domain containing)
- HAAO (3-hydroxyanthranilate 3,4-dioxygenase)
- IDH2 (isocitrate dehydrogenase (NADP(+)) 2)
- IDO1 (indoleamine 2,3-dioxygenase 1)
- IDO2 (indoleamine 2,3-dioxygenase 2)
- KMO (kynurenine 3-monooxygenase)
- KYNU (kynureninase)
- NADK (NAD kinase)
- NADSYN1 (NAD synthetase 1)
- NAMPT (nicotinamide phosphoribosyltransferase)
- NAPRT (nicotinate phosphoribosyltransferase)
- NMNAT1 (nicotinamide nucleotide adenylyltransferase 1)
- NMNAT2 (nicotinamide nucleotide adenylyltransferase 2)
- NMNAT3 (nicotinamide nucleotide adenylyltransferase 3)
- NMRK1 (nicotinamide riboside kinase 1)
- NMRK2 (nicotinamide riboside kinase 2)
- PNP (purine nucleoside phosphorylase)
- QPRT (quinolinate phosphoribosyltransferase)
- SLC22A13 (solute carrier family 22 member 13)

Set: GOBP_NICOTINAMIDE_NUCLEOTIDE_BIOSYNTHETIC_PROCESS
nicotinamide nucleotide biosynthetic process
Exact source: GO:0019359
